MP_ABNORMAL_EXOCRINE_GLAND_MORPHOLOGY
Mus musculus, MSigDB 2026.2.Mm, Mammalian Phenotype Ontology

any structural anomaly of any of the glands of the exocrine system that secrete their essential product by way of a duct to some environment external to itself, either inside the body or on a surface of the body; the duct portion may be branched (compound) or unbranched (simple); the glandular portion may be tubular or acinar, or may be a mix of the two (tubuloacinar or tubuloalveolar); if the glandular portion branches, then the gland is called a branched gland Typical exocrine glands include sweat glands, salivary glands, mammary glands, stomach, liver, pancreas

Exact source: MP:0013558

Members (806):
Abcb1a, Abce1, Abi2, Acer1, Acp3, Adam17, Adamts18, Adra1b, Aebp1, Afap1, Aff4, Agap2, Agpat5, Agr2, Agtr2, Ahr, Aimp1, Ak4, Akap12, Akap9, Akr1b8, Akt1, Alad, Aldh1a3, Alkbh1,
Amelx, Angpt2, Anpep, Anxa13, Ap1m2, Apc, Aqp12, Aqp5, Ar, Arb2a, Areg, Arhgap5, Arid5b, Arx, Ash1l, Ate1, Atf4, Atg16l1, Atg7, Atl1, Atl3, Atp2c2, Atp4a, Atp4b, Atp5f1b,
Atp6v0d1, Atp8b1, Atxn2, Awat1, Awat2, B3gnt6, B4galt1, Barx2, Bckdha, Bcl2, Bcl2l11, Bcl2l2, Bco2, Bdnf, Becn1, Bhlha15, Bicc1, Bloc1s5, Bmal1, Bmerb1, Bmf, Bmp4, Bmp6, Bmpr1b, Bnc1,
Braf, Brca1, Brca2, Brd9, Brdt, Brwd1, Bsx, Btbd18, Btbd7, Btbd8, Btn1a1, Btnl2, Cables1, Cacna2d2, Cactin, Cadps2, Car9, Cav1, Cav3, Cbfa2t2, Cbl, Cbs, Cbx7, Ccdc157, Ccdc62,
Cckbr, Ccnd1, Ccne1, Ccpg1, Ccr10, Ccr7, Cd109, Cd209c, Cd27, Cd44, Cd83, Cdh3, Cdh5, Cdk13, Cdkn1a, Cdkn1b, Cdkn1c, Cdkn2c, Cebpb, Cebpd, Cel, Cenpb, Cers4, Ces1c, Cfap161,
Cftr, Cga, Chst8, Chtop, Chuk, Cidea, Cited1, Cldn15, Cldn18, Clip2, Cluh, Coa6, Col9a3, Coro1c, Cpa1, Cpeb4, Crebrf, Crim1, Crx, Csf1, Csf1r, Csn1s1, Csn2, Csn3, Csnk1g2,
Cst6, Ctnnb1, Ctsd, Ctsl, Cuzd1, Cxcr2, Cyp11a1, Cyp19a1, Cyp2b9, Cyp7b1, Cyrib, Cys1, Dach2, Dcn, Ddr1, Dennd5b, Dgat1, Dhx35, Dlg1, Dlg4, Dmtf1, Dnah2, Dnaja1, Dop1a, Dpf2,
Dpy19l1, Drg1, Drgx, Dsg4, Dym, Dync1li1, E2f1, E2f4, E2f6, Eaf2, Ebf2, Ece1, Ecscr, Eda, Edar, Edaradd, Edn1, Ednra, Ednrb, Egfr, Egr1, Ehf, Eif2ak3, Elac2, Elf5,
Elovl3, Emd, Emsy, Emx2, En1, Enpp1, Enpp7, Entr1, Epcam, Ephb2, Erbb3, Ercc2, Ergic2, Erlin1, Esr1, Esr2, Etv4, Extl3, Ezr, Fa2h, Fam120c, Fam20c, Fam227b, Fam3d, Fam53a,
Fancl, Far2, Fas, Fasl, Fbrsl1, Fbxw18, Fbxw20, Fcgbp, Fem1a, Fem1b, Fen1, Fer, Fgd3, Fgf10, Fgf20, Fgf9, Fgfr2, Fhip1b, Fign, Fkbp4, Fnip1, Folr1, Foxa1, Foxb1, Foxc1,
Foxl1, Foxp3, Foxr1, Fpr2, Frmd3, Fshr, Fut1, Fzd1, Fzd5, G2e3, Gak, Gal, Garin1a, Gars1, Gas2l2, Gast, Gata4, Gata5, Gata6os, Gatm, Gcgr, Gdf11, Gdf7, Gfus, Ggt1,
Ghr, Gimap5, Gja1, Gjb6, Gkn2, Gli3, Gm15551, Gnai2, Gnptab, Gnrh1, Gnrhr, Golph3, Golt1b, Gp2, Gpa33, Gpat4, Gpatch4, Gpbp1, Gpr155, Gprc6a, Gpx1, Grtp1, Gsdma3, Gsn, Gt(ROSA)26Sor,
Guca2a, Hdac2, Herc6, Hes1, Hmga2, Hnf1b, Hook2, Hormad2, Hoxa10, Hoxa11, Hoxa13, Hoxb13, Hoxc6, Hoxd13, Hprt1, Hpse, Hr, Hras, Hrh2, Hs3st3a1, Hs3st3b1, Hsd17b3, Hsd17b4, Hsd3b6, Htatip2,
Htr2a, Hycc1, Id2, Id3, Ids, Ift88, Igf2bp1, Igf2r, Igfbp7, Ik, Il10, Il10rb, Il13, Il17re, Il2, Il22, Il25, Il2ra, Il4, Il4ra, Il6, Il6st, Ing2, Inhbb, Ino80,
Invs, Irag1, Irak4, Irx6, Isl1, Isx, Itga2, Itgbl1, Jade2, Jchain, Kbtbd11, Kcne2, Kcnn4, Kcnq1, Kctd13, Kdm4c, Kdm5b, Kdm7a, Kif16b, Kiss1r, Kl, Klf4, Klf5, Klhl6, Klk11,
Klrb1, Kmt2e, Knstrn, Kpna1, Kras, Krt1, Krt10, Krt25, Krt26, Krt27, Krt28, Krt32, Krt35, Krt71, Krt76, Lactb2, Lalba, Lamc1, Lao1, Larp1, Larp6, Lasp1, Lat, Lats1, Lbh,
Lbr, Ldb3, Lef1, Lep, Lepr, Lhb, Lhcgr, Lhfpl1, Lhfpl2, Lhx3, Lhx5, Lif, Lmna, Lnpep, Lpo, Lrp4, Lsm8, Ltbp4, Lypd8, Lzts2, Mab21l1, Macroh2a2, Magt1, Man2b1, Map3k14,
Mark2, Marveld2, Mboat7, Mcm2, Mcoln1, Me2, Med1, Meis3, Men1, Mex3a, Mfge8, Mfsd14a, Mical2, Micu3, Mir193b, Mir31, Misp, Mitf, Mmp14, Mmp2, Mmp20, Mmut, Mogat2, Morc2a, Mpl,
Mpv17, Mpzl3, Mrgprb2, Mrtfa, Msmb, Msto1, Msx2, Mta1, Mtdh, Mtmr11, Muc13, Muc19, Muc2, Mvk, Mxi1, Mybl1, Myc, Myoz1, Naa10, Ncdn, Ncoa1, Ncoa3, Ncoa6, Ndst1, Ndst4,
Neat1, Neo1, Net1, Neurl1a, Neurl4, Neurod1, Neurog3, Nfe2l2, Nfib, Nfil3, Nhlh2, Nkx2-3, Nkx3-1, Nkx6-3, Nlrp6, Nme1, Nobox, Nog, Nos2, Npc1, Npy4r, Nr5a2, Nrg1, Nrg3, Nrip1,
Nrtn, Nsdhl, Ntn1, Ntrk2, Nuak2, Nucb1, Nuggc, Nup35, Nwd2, Nxn, Oas2, Obp2b, Ocln, Olfm1, Oscp1, Otx1, Oxt, Pacs1, Parp1, Pax2, Pax3, Pax6, Pax7, Pbx1, Pdcd4,
Pdcd6ip, Pdcd7, Pdgfc, Pdgfrb, Pdx1, Pdxdc1, Pebp1, Peli1, Per2, Pex3, Pfkm, Pgbd1, Pgbd5, Pglyrp1, Pglyrp2, Pglyrp3, Pglyrp4, Pgm3, Pgr, Phactr1, Phb1, Phrf1, Pik3cd, Pin1, Pip,
Pitx1, Pitx3, Pkd1, Pkd2, Pkhd1, Plag1, Plau, Plcd1, Plg, Plin2, Plppr5, Polb, Polg, Pot1a, Pot1b, Ppargc1a, Ppfibp2, Ppp1r13l, Ppp2r5a, Ppt2, Pramel1, Pramel12, Prdm16, Prdm8, Prkdc,
Prl, Prl3c1, Prlr, Prokr2, Proser2, Prox1, Prrg4, Prss3b, Prss48, Prss55, Psap, Psen2, Psma8, Psph, Pstpip2, Ptch1, Pten, Ptgs1, Pth2, Ptpn22, Ptprf, Pttg1, Pxmp2, Pycard, Pzp,
Rab27a, Ranbp17, Rarg, Rb1, Rbm10, Rc3h1, Ret, Rhbdf1, Rhbdf2, Rln1, Rnase4, Rnd2, Rnf212, Rnft1, Robo1, Rpe, Rpgrip1l, Rph3al, Rpl12, Rrm2b, Rsbn1, Runx3, Rxfp1, Rxra, Safb,
Satb2, Sav1, Sbspon, Sc5d, Scd1, Scd2, Scrib, Scyl1, Sec16a, Sec23b, Selenop, Serpinb3d, Serpine2, Serpinf1, Serpini2, Setd3, Sfn, Sfrp1, Sgo1, Sgta, Sh3pxd2a, Shh, Shisa6, Sirt1, Sirt2,
Six1, Six6, Skil, Slc10a1, Slc12a2, Slc19a1, Slc25a18, Slc26a3, Slc26a9, Slc29a3, Slc2a5, Slc30a2, Slc30a4, Slc39a5, Slc40a1, Slc4a2, Slc5a7, Slc6a4, Slc9a2, Slc9a4, Slc9a8, Slit2, Smad1, Snd1, Snx10,
Soat1, Socs2, Socs5, Sod1, Sorl1, Sox14, Sox2, Sox21, Sp6, Spdef, Spink1, Spred1, Sprn, Spx, Srd5a2, Sst, Ssu2, Stag1, Star, Stard7, Stat5a, Stat5b, Stat6, Stoml1, Strip2,
Stx2, Sult1a1, Sult1e1, Sytl1, Tas2r139, Tbrg1, Tbx3, Tceanc2, Tcf7l2, Teddm1a, Ten1, Tert, Tfcp2l1, Tff2, Tgfa, Tgfb1i1, Tgfb2, Thbs1, Thbs2, Thrsp, Timm13, Timp1, Timp3, Tk1, Tlr2,
Tlr7, Tm9sf4, Tmem132a, Tmem175, Tmem209, Tmem237, Tmem248, Tmem258, Tmem74, Tmem86a, Tmem8b, Tmpo, Tmprss11a, Tnfaip3, Tnfrsf11a, Tnfrsf11b, Tnfsf11, Tomm6, Top2a, Top3b, Traf3ip2, Traf6, Trex1, Trim13, Trim50,
Trim9, Trp53, Trp53inp1, Trp63, Tspan12, Tspan15, Ttc9, Ttll3, Tusc2, Tvp23b, Twist2, Twsg1, Txndc5, Tyk2, Tyr, Uaca, Ubd, Ube2n, Ube3a, Ubl4b, Ubtf, Ulk3, Unk, Upk1a, Uqcrh,
Usp11, Usp22, Vamp4, Vamp8, Vdr, Vgf, Vip, Vipr1, Vnn3, Vsx2, Wap, Was, Wdr62, Wdr77, Whrn, Wipf1, Wnt10a, Wnt7a, Wrnip1, Xdh, Xiap, Yipf6, Zdhhc21, Zeb1, Zfp157,
Zfp236, Zfp469, Zfp746, Zfp800, Zmym2, Zranb1
